# RP1-234P15.4

Organism: Homo sapiens
Source: miEAA, NPInter mature

microRNAs (2):
hsa-miR-361-3p, hsa-miR-214-5p
